KCNK5 (Homo sapiens): relations recorded in MSigDB transcription factor motif sets

KCNK5 has its expression controlled by ESRRA; GATA6; MAX; MYC; MYCN; NRF1; REPIN1; SP1; TFAP4; ZEB1.